# MP:0000852 small cerebellum

Organism: Mus musculus
Source: Enrichr library MGI Mammalian Phenotype 2017
Set type: genes associated with a phenotype

Genes (66):
Acp2 Agtpbp1 Aifm1 Ank3 Astn1 Atoh1 Atp2b2 Bicd2 Cacna1a Cacna2d2 Ccnd2 Cntn1 Ctnna2 Ctnnb1 Dab1 Cit Disc1 Dock3 Ebf2 Edaradd Egfr Eif4h En2 Fbxo41 Foxp2
Gas1 Gli2 Gnpat Grid2 Hgs Hydin Inpp4a Kcnj6 Khdrbs2 Lmx1a Lmx1b Lrp8 Met Psap Mthfr Myh10 Neurod2 Neurod4 Npc1 Nrcam Pex2 Plcb4 Plxnb2 Pomgnt1 Ptf1a
Reln Rpl27a Scn8a Skor2 Sox11 Ss18l1 Sun1 Thrb Tmem176b Tmem67 Tubb2b Ube3a Unc5c Usp14 Vldlr Zfp423
